subcuneiform nucleus
Mus musculus (genes given as human orthologs), Harmonizome dataset Allen Brain Atlas Adult Mouse Brain Tissue Gene Expression Profiles

Set type: tissue
Association: gene-tissue associations by differential expression of gene across tissues
Measurement: gene expression by in situ hybridization

High expression (461):
CLEC11A, BFSP1, RLIG1, WT1, GIMAP6, WNT5B, RHBDL2, WRN, AMT, RANGAP1, PCCA, NEK3, PDCD2L, IL38, MCUR1, ZSCAN22, ANKRD44, VSIG10L, ADGRG6, CHIC2, NHEJ1, RUFY1, MAGEB5, DESI2, MED1,
SHROOM4, RGS9BP, ZNF420, UPK2, ADGRG1, DHX35, NEUROD4, OR51D1, YARS2, MMP27, RNASEH2C, LTO1, TNKS, NINL, PHTF1, TEX36, C19orf38, C16orf54, FNTB, ERH, UNC45B, PPAT, GRPEL2, RECQL4, SARS2,
TACR2, CHAT, COASY, BNC2, DPYS, AP1M2, SUN3, GNG5, TSKS, CRYGB, MXD4, TCF7L1, ABHD15, KRT79, PRKAG3, TINF2, ZNF449, ERMARD, IGHMBP2, ABCA1, RCE1, VSIG8, NR0B1, WNK4, ZNF551,
HILPDA, LOC100129520, ANKMY1, APOH, PARP14, ZNF329, ABCC1, CECR2, GSTCD, NOL9, SIMC1, GPR183, PEDS1, APOC4, KCNQ1, RC3H1, CPM, UGDH, CRISPLD2, HPGD, PPP2R3A, RNASEH2B, EXOSC5, ANAPC1, USP25,
METTL13, NUP42, CYTH2, NSMCE2, DUSP22, UTP11, XAF1, ORC3, OSER1, CDH24, GPAA1, LYPD6B, UBE3D, PLCXD3, PMS2, MTBP, S1PR2, FBXL9P, FERMT1, DRD5, PTH2R, OAS2, CMC1, ZDHHC12, KCTD10,
CFAP184, YWHAZ, RMI1, TVP23A, PDCD1LG2, ENTPD7, PLIN5, OR4B1, CGRRF1, CRYGN, PFN4, IGDCC4, COL11A2, IGSF10, SALL2, MAP3K2, RPS20, TOP1MT, CIT, SLC37A1, CST8, WBP2NL, NFKBIB, C2orf76, CKMT2,
ZMYM1, TRMT10C, RDX, SACK1G, MCM5, EIF4G2, RAB3GAP1, PPP1R14A, PAX5, AHNAK, BUD23, RPP25, TRADD, BLOC1S6, XKR6, WASHC4, ANKRD16, TRIM36, SF3B4, ECI2, ATM, EVI2A, AWAT2, EMILIN1, SV2A,
COMMD9, MMS22L, FER1L5, TCERG1, ZNRF4, STK33, FAM221B, DIAPH1, RHOBTB1, HTR2C, KIZ, NKAP, ABCC6, TSPO2, OR8I2, HNF1A, MSC, ZNF569, TAF3, EPHB1, OR51F2, ARHGEF10, NUP160, AP4B1, UNC13C,
CHRNA9, FAAP24, RHOH, DNAH8, STAR, CCDC87, DYNLT5, KCNK15, COMMD1, THBS2, DESI1, MBD5, ITGAE, CIMAP2, XIAP, DIP2A, PNP, ARL6IP1, ZFAT, SARNP, ANTXR2, LRRCC1, NIPAL2, BANF1, NKIRAS2,
POR, LSM2, ANKK1, CYTH4, SERPINB7, GCGR, ZCCHC24, SLC25A26, IFNA4, COXFA4L2, CHRDL1, S100A14, TEX56P, S100A1, PLCH1, CTPS1, RNF212, DAB2, HARS1, PLXNA1, SHISAL2B, CA1, NPR1, HOXC11, CITED2,
TERF2IP, ZNF326, PARP12, PKMYT1, SMYD4, SCO1, SOX10, COMTD1, TMC5, PIGN, NINJ2, TMEM150B, ZFHX4, SOCS4, GEMIN8, GNAT1, CLMP, RIPOR3, TRAPPC3, SOCS5, CPXM2, PTHLH, DNAJC8, FBRSL1, CLIC4,
CYREN, SLC66A1, TXK, HELB, UFD1, ANTKMT, HUS1, VWCE, EPHB2, ATXN1, KPNA4, CIP2A, NOL12, C8A, PXMP4, RNASE12, TIFA, PPL, HERC2, GPR139, INCA1, TSEN2, PINX1, PHAF1, CITED1,
OPALIN, C6orf47, MASTL, CENPC, XRCC4, SYCP1, EMID1, AREG, CSAD, GFOD2, IWS1, DALRD3, ZFYVE26, TSPAN2, DUOX1, C11orf86, RXRB, USP42, RUNDC3B, SLC6A20, GFRA4, TMPRSS15, RASA4, SLC13A1, FAM167B,
SLC16A3, RPS14, RSBN1L, PCID2, LRRC75B, CAD, GAL3ST1, PLAG1, FGF23, SPATA33, RRP1B, CNOT6, SEMA7A, LOC100129361, ITFG1, PPIL4, TMX3, ABO, ARHGEF15, RPP30, ANGPTL3, PYCR2, DEFB116, RSL1D1, MGAT4C,
GBGT1, NEMP1, PHLDB1, NABP1, OR1N2, GLYAT, SPINDOC, MRPL37, MUM1, SLX4IP, RND1, VSX1, REL, TUFM, SRFBP1, PTP4A1, NSUN4, TTPA, DOCK5, LRRC1, PAQR6, PLCE1, EPHA3, TOGARAM1, CFAP119,
RALGDS, MMP10, GIPC2, FHIP2B, EPS15, GGA3, MRO, IL18R1, APOBEC2, CFAP57, TFAP2C, CEP250, UBXN2A, MAGEA11, SGK1, VASH2, TUBB2A, AQP5, VPS37D, OR5I1, SERPINF2, TRMT13, SLC45A4, BTBD6, PAFAH1B1,
C5orf46, KCNJ2, ENPP6, CLEC12B, MINPP1, CATSPERD, VGLL1, NELL1, GPANK1, SPEM1, SMG6, SHMT2, OTUD6B, FUT7, CMTM2, CENPL, HJV, PLXNB3, IL33, MOS, DGKA, SERPINE1, ST6GALNAC1, ZNF266, AIRIM,
BRIX1, APC, GOLT1A, MIPOL1, RFT1, RARS2, ITIH4, MAP4K2, TRNAU1AP, FAM13C, PCGF3, DDX51, STAT5A, NID2, SEMA3F, RTN4IP1, TREH, LANCL3, ZDHHC3, SYMPK, LHFPL4, USP48, ZP2, TRAPPC12, ARRDC5,
LRRIQ4, THOC1, BRI3BP, ERCC5, GUK1, AGK, LRIF1, MRTO4, S100A3, TTYH2, ZNF646

Low expression (455):
SOCS3, ADAMTS18, SMIM23, SLC35D2, BSX, STAT4, CIMIP5, PSMD8, ZC3H12B, GAS2L1, MPEG1, FANCG, LRRD1, OR1S1, BLVRB, MIER2, CXCR1, HSF2, BRME1, MCM4, FAM53A, MOV10L1, FXYD1, NDP, PHOX2A,
PRKAB1, TBX6, H2AZ2, PGBDF, TRPM1, TMEM121, GML, KRT31, DUSP4, RIPK3, BRIP1, ATAD2, DDIT4L, RFC1, TAF12, SLC35D1, CYP2U1, SPN, SMG8, FANCI, PTGS2, PPIL6, AHSG, APOB, FYB2,
ABHD2, DDAH2, ZXDC, ADAMTS6, LYPD3, DSP, P2RX2, FILIP1, SNX5, HS2ST1, CHMP2B, F13A1, BICC1, DMBT1, THUMPD1, AMER3, CCDC134, TRAPPC3L, MYH3, SIM1, CHMP6, ABHD5, ADAM19, AQR, FRRS1L,
PHF21B, LILRB3, PRDM5, RSPH3, TMEM247, LEMD3, SPACA9, MIDN, CYP17A1, UMOD, TMEM255B, PRDX6, SEC16A, GCNT1, STXBP2, GEMIN5, DDX3Y, KRT4, ITGA1, C20orf173, GPA33, ARF6, POC1A, UTP25, OR9Q1,
SLC35B3, RMND5B, PTGR1, MYCBP, GALNT4, BYSL, NFIA, COQ8B, LIN9, PDIA2, TMEM209, CENPN, CIMIP2B, NSMCE1, KLF6, CXCR4, SREBF1, NDUFA7, DEPDC7, EMP3, PKD2L2, MGAM, STX3, ASF1B, MCRS1,
METTL18, OR13G1, DAPK2, PEBP4, CFAP299, PPP1R2, SEBOX, CPNE2, WASF1, ZNF865, LIPN, ALPK2, RSAD2, CAMK1G, CYB5R4, CCDC117, SHMT1, DNAJC17, ESR2, RIN3, GLG1, CNOT8, PIERCE1, ARL15, ENTREP1,
TLR9, RAMP2, IQCE, C5AR2, TAF9B, TMEM52, ARHGAP20, AGMO, TOGARAM2, PEAK1, SYCN, AUNIP, C22orf23, SALL3, NEK8, MRPL50, TMEM38B, PCDHB1, L3HYPDH, SMCO1, HAUS1, SULT1C2, TM7SF2, PCDH9, NXN,
CMPK1, IFIT1, OR56A4, TMEM183A, IL4, SPACA1, KCNK7, ISM1, SLC26A2, AAR2, SFXN2, OR10V1, ZNF608, SYDE2, PLAC8L1, CPA3, SLC25A32, KIF11, CSNK1G3, DPPA4, GALC, LSP1, CTXN2, SEPHS1, ADGRV1,
CNOT6L, GPR142, KRT32, PMEPA1, TRMT61A, GPSM3, ZSCAN12, TRPC6, COMMD3-BMI1, OBSCN, B4GALT4, B3GALT1, CTDP1, MAGEB1, HOXB1, LIPG, ZC2HC1B, SARDH, OR4M1, SAMD4B, QRICH1, PCIF1, SLC10A1, PCDHGA7, RALGAPB,
SEC31B, TIMM17B, TMEM220, ALPK3, SRL, CYP7B1, PTBP2, FAM170A, RFX3, PCLAF, CFLAR, ACVR1C, SLC25A35, WDR17, LCLAT1, XCL1, AMBRA1, RAVER1, MRPS25, PCGF1, AP3B1, FABP3, FOSL1, OR6N1, RAB11FIP3,
EPS8L1, DHRS9, REM1, TARM1, NR2C2AP, KRT82, SPATA13, MRGPRX2, ABHD14A, CCDC178, DHX32, TMLHE, SPATA31G1, SLCO6A1, USP44, C1GALT1, DAZ2, NAGA, ZNF408, TNFRSF11B, PRSS41, CCDC63, GTF2H1, ALKBH4, TAS2R7,
URB1, AK4, TRIOBP, FARS2, SYCE3, ALKBH1, DNAH2, FOXA2, UAP1L1, ACSS3, CRPPA, CDKN2AIP, SLFNL1, ID2, PPM1M, TSTD2, LRP2, CDC42EP4, ACTBL2, DPYD, ACTN4, STRC, CCS, ERI1, RDH5,
RPAP3, MKKS, TYROBP, PKD1L2, GFRAL, SLC75A1, IGFBP1, GLI1, ZNF180, ISLR2, LSM10, CIMIP4, TTLL6, AZIN1, IRAK1BP1, SYT8, KLRB1, TYRP1, GREB1L, MRGPRX3, FCGBP, YAP1, ADORA1, C12orf60, EXOSC6,
C10orf62, BACE2, PGGT1B, ZNF446, YBX1, MED13, RPL3L, HOMER2, LARP1, IMPG2, LRCH2, EMC10, POLR3C, REG1A, NRARP, ANKRD52, ZW10, MATN2, SOCS6, NOS2, SUSD3, GSTO2, XKR9, CLCC1, ESYT2,
KLHL32, FLVCR1, SLC22A3, QRFP, NLRP5, CRYM, AVL9, FSD2, MRPL30, CFAP58, STK3, SLC5A9, XKR5, MTO1, PRDM10, HNRNPF, PID1, PNLIPRP1, ZNF25, HEG1, POU4F1, HOXB3, ISY1-RAB43, DCPH1, EVI2B,
ARPC2, ERP29, KCNJ4, CABLES1, ALG9, NSUN6, CHRAC1, HSCB, VMA22, SLC3A2, DLGAP5, ATF6, SUCNR1, KBTBD12, ZFP3, INAVA, ARPC5, ZNF770, ZNF474, CD5L, KLHL15, IL6R, DPPA2, GPR179, GABPB2,
CNTF, LGALS1, GUCY1B1, LMNTD2, UTP18, HSD17B10, RNF41, TCEAL7, DYDC1, PPIH, EXOC7, DCTN4, ANXA10, RIOX2, MFSD12, MIF4GD, FGF16, SPATA25, ADAM11, SH2D7, NRAP, RBP4, RBFOX1, GRHL2, PTPN13,
MFRP, PDIA3, PADI1, CD68, PPP1CA, APLF, SOWAHD, TMEM114, ITPRIPL1, MRPS23, CFTR, SH3TC1, PTS, SYNPO, CDC6, RHOF, SMAP1, ENTPD5, NEURL1, KIF20A, DUS4L, PLSCR4, APOF, EIF2S1, FPGS,
DRC1, RCOR2, NAGK, ANXA7, MYO1H
